Organism: Homo sapiens
Source: Harmonizome dataset GO Biological Process Annotations 2015
Set type: biological process

Genes (150):
- RPS6 (ribosomal protein S6)
- FGFR4 (fibroblast growth factor receptor 4)
- BAIAP2 (BAR/IMD domain containing adaptor protein 2)
- ATP6V0B (ATPase H+ transporting V0 subunit b)
- SHC2 (SHC adaptor protein 2)
- FGF17 (fibroblast growth factor 17)
- FGF1 (fibroblast growth factor 1)
- MAPK3 (mitogen-activated protein kinase 3)
- HRAS (HRas proto-oncogene, GTPase)
- PRKAG1 (protein kinase AMP-activated non-catalytic subunit gamma 1)
- SLC2A8 (solute carrier family 2 member 8)
- PTPN11 (protein tyrosine phosphatase non-receptor type 11)
- IRS2 (insulin receptor substrate 2)
- FRS2 (fibroblast growth factor receptor substrate 2)
- MAPK1 (mitogen-activated protein kinase 1)
- FGF7 (fibroblast growth factor 7)
- FGFR1 (fibroblast growth factor receptor 1)
- ATP6V0E2 (ATPase H+ transporting V0 subunit e2)
- PRKAB2 (protein kinase AMP-activated non-catalytic subunit beta 2)
- ATP6V1H (ATPase H+ transporting V1 subunit H)
- YWHAB (tyrosine 3-monooxygenase/tryptophan 5-monooxygenase activation protein beta)
- PRKAG2 (protein kinase AMP-activated non-catalytic subunit gamma 2)
- FOXO1 (forkhead box O1)
- C2CD5 (C2 calcium dependent domain containing 5)
- FGF4 (fibroblast growth factor 4)
- EIF4G1 (eukaryotic translation initiation factor 4 gamma 1)
- CAV2 (caveolin 2)
- PTPRA (protein tyrosine phosphatase receptor type A)
- GRB10 (growth factor receptor bound protein 10)
- ATP6V1B2 (ATPase H+ transporting V1 subunit B2)
- FGF9 (fibroblast growth factor 9)
- ATP6V1A (ATPase H+ transporting V1 subunit A)
- PPM1A (protein phosphatase, Mg2+/Mn2+ dependent 1A)
- PTPN1 (protein tyrosine phosphatase non-receptor type 1)
- PDE3B (phosphodiesterase 3B)
- FGF22 (fibroblast growth factor 22)
- APPL1 (adaptor protein, phosphotyrosine interacting with PH domain and leucine zipper 1)
- FGF19 (fibroblast growth factor 19)
- CRK (CRK proto-oncogene, adaptor protein)
- ATP6V1C1 (ATPase H+ transporting V1 subunit C1)
- PIK3R1 (phosphoinositide-3-kinase regulatory subunit 1)
- FGF5 (fibroblast growth factor 5)
- RPE65 (retinoid isomerohydrolase RPE65)
- ATP6V0E1 (ATPase H+ transporting V0 subunit e1)
- IRS1 (insulin receptor substrate 1)
- MAP2K2 (mitogen-activated protein kinase kinase 2)
- TCIRG1 (T cell immune regulator 1, ATPase H+ transporting V0 subunit a3)
- IDE (insulin degrading enzyme)
- PRKCZ (protein kinase C zeta)
- SREBF1 (sterol regulatory element binding transcription factor 1)
- FGF18 (fibroblast growth factor 18)
- TLR9 (toll like receptor 9)
- FGF10 (fibroblast growth factor 10)
- PDK2 (pyruvate dehydrogenase kinase 2)
- PTPN2 (protein tyrosine phosphatase non-receptor type 2)
- NRAS (NRAS proto-oncogene, GTPase)
- GAB1 (GRB2 associated binding protein 1)
- ATP6V1C2 (ATPase H+ transporting V1 subunit C2)
- ATP6V0D1 (ATPase H+ transporting V0 subunit d1)
- PDPK1 (3-phosphoinositide dependent protein kinase 1)
- SORBS1 (sorbin and SH3 domain containing 1)
- ATP6V0A2 (ATPase H+ transporting V0 subunit a2)
- FGF20 (fibroblast growth factor 20)
- SHC1 (SHC adaptor protein 1)
- MAP2K1 (mitogen-activated protein kinase kinase 1)
- MLST8 (MTOR associated protein MLST8)
- RPS6KB1 (ribosomal protein S6 kinase B1)
- KL (klotho)
- RHEB (Ras homolog, mTORC1 binding)
- PIK3CA (phosphatidylinositol-4,5-bisphosphate 3-kinase catalytic subunit alpha)
- ATP6V0C (ATPase H+ transporting V0 subunit c)
- NAMPT (nicotinamide phosphoribosyltransferase)
- SOCS7 (suppressor of cytokine signaling 7)
- AKT1 (AKT serine/threonine kinase 1)
- STK11 (serine/threonine kinase 11)
- PIK3R4 (phosphoinositide-3-kinase regulatory subunit 4)
- TSC2 (TSC complex subunit 2)
- FOXC2 (forkhead box C2)
- MTOR (mechanistic target of rapamycin kinase)
- ATP6V1B1 (ATPase H+ transporting V1 subunit B1)
- PIK3R2 (phosphoinositide-3-kinase regulatory subunit 2)
- AKT2 (AKT serine/threonine kinase 2)
- INS (insulin)
- KRAS (KRas proto-oncogene, GTPase)
- IGFBP1 (insulin like growth factor binding protein 1)
- FGFR3 (fibroblast growth factor receptor 3)
- SIK2 (salt inducible kinase 2)
- FGF23 (fibroblast growth factor 23)
- CAB39 (calcium binding protein 39)
- PDK4 (pyruvate dehydrogenase kinase 4)
- FGF2 (fibroblast growth factor 2)
- PIK3CB (phosphatidylinositol-4,5-bisphosphate 3-kinase catalytic subunit beta)
- IGF2 (insulin like growth factor 2)
- GPLD1 (glycosylphosphatidylinositol specific phospholipase D1)
- PRKAB1 (protein kinase AMP-activated non-catalytic subunit beta 1)
- ATP6V1G3 (ATPase H+ transporting V1 subunit G3)
- SHC3 (SHC adaptor protein 3)
- PRKAA2 (protein kinase AMP-activated catalytic subunit alpha 2)
- ATP6AP1 (ATPase H+ transporting accessory protein 1)
- ATP6V0D2 (ATPase H+ transporting V0 subunit d2)
- KLB (klotho beta)
- RAF1 (Raf-1 proto-oncogene, serine/threonine kinase)
- THEM4 (thioesterase superfamily member 4)
- EIF4EBP2 (eukaryotic translation initiation factor 4E binding protein 2)
- EIF4EBP1 (eukaryotic translation initiation factor 4E binding protein 1)
- GSK3A (glycogen synthase kinase 3 alpha)
- IGF1R (insulin like growth factor 1 receptor)
- EIF4B (eukaryotic translation initiation factor 4B)
- ATP6V1E2 (ATPase H+ transporting V1 subunit E2)
- SH2B2 (SH2B adaptor protein 2)
- ATP6V0A4 (ATPase H+ transporting V0 subunit a4)
- TSC1 (TSC complex subunit 1)
- PIK3R3 (phosphoinositide-3-kinase regulatory subunit 3)
- FGFR2 (fibroblast growth factor receptor 2)
- ATP6V1D (ATPase H+ transporting V1 subunit D)
- FGF8 (fibroblast growth factor 8)
- ATP6V1F (ATPase H+ transporting V1 subunit F)
- FER (FER tyrosine kinase)
- ZNF106 (zinc finger protein 106)
- TRIB3 (tribbles pseudokinase 3)
- FGF16 (fibroblast growth factor 16)
- GRB2 (growth factor receptor bound protein 2)
- PIK3C3 (phosphatidylinositol 3-kinase catalytic subunit type 3)
- FGF3 (fibroblast growth factor 3)
- INSR (insulin receptor)
- AP3S1 (adaptor related protein complex 3 subunit sigma 1)
- IRS4 (insulin receptor substrate 4)
- PIK3C2A (phosphatidylinositol-4-phosphate 3-kinase catalytic subunit type 2 alpha)
- EIF4E (eukaryotic translation initiation factor 4E)
- RHOQ (ras homolog family member Q)
- PRKAA1 (protein kinase AMP-activated catalytic subunit alpha 1)
- CAB39L (calcium binding protein 39 like)
- CDK1 (cyclin dependent kinase 1)
- SMARCC1 (SWI/SNF related BAF chromatin remodeling complex subunit C1)
- FOXO4 (forkhead box O4)
- FGF6 (fibroblast growth factor 6)
- STRADB (STE20 related adaptor beta)
- SOS1 (SOS Ras/Rac guanine nucleotide exchange factor 1)
- PRKAG3 (protein kinase AMP-activated non-catalytic subunit gamma 3)
- MTCL2 (microtubule crosslinking factor 2)
- ATP6V1G1 (ATPase H+ transporting V1 subunit G1)
- DOK1 (docking protein 1)
- ATP6V0A1 (ATPase H+ transporting V0 subunit a1)
- RPTOR (regulatory associated protein of MTOR complex 1)
- ATP6V1G2 (ATPase H+ transporting V1 subunit G2)
- BCAR1 (BCAR1 scaffold protein, Cas family member)
- PHIP (PHIP subunit of CUL4-Ring ligase complex)
- ATP6V1E1 (ATPase H+ transporting V1 subunit E1)
- STRADA (STE20 related adaptor alpha)
- STXBP4 (syntaxin binding protein 4)

Set: insulin receptor signaling pathway
The series of molecular signals generated as a consequence of the insulin receptor binding to insulin. (Gene Ontology, GO_0008286)
Link: http://amigo.geneontology.org/amigo/term/GO:0008286
